Set: HP_KIDNEY_STONE
Species: Homo sapiens
Database: MSigDB 2026.2.Hs, Human Phenotype Ontology
Description: Kidney stone. Kidney stones (calculi) are mineral concretions in the renal calyces and pelvis that are found free or attached to the renal papillae. [https://orcid.org/0000-0002-0736-9199, PMID:28079115]
Exact source: HP:0000787

Members (151):
PREPL, OCRL, BUD23, KDM1A, SPRED1, STX1A, PLG, DSE, CEACAM3, HOXA13, GNAS, SLC26A9, KL, SLC11A1, CASR, RNU2-2, GSTM3, CLIP2, ALG9, SLC9A3, KRT17, TBC1D7, NCF1, ALG5, CYP24A1,
ADAMTSL1, CLCA4, GTF2IRD1, SLC34A3, ARSK, ADCY10, SETBP1, NHERF1, BTNL2, PLCD1, APRT, COQ6, CDC73, FBN1, XDH, EP300, HFE, VPS37D, HPRT1, NOD2, HOGA1, CFTR, KCNH1, SERPINH1, PPM1B,
HSPG2, TMEM270, LIMK1, ELN, DCTN4, CHKA, VDR, GTF2IRD2, SLC36A2, SLC34A1, CAMKMT, MPV17, AGPAT2, ROR2, BICC1, HLA-DRB1, PIDD1, GTF2I, GRHPR, GNA11, KCNN4, FKBP6, DEPDC5, AGXT, MYL9,
CTNS, IFT140, SLC34A2, NEK8, USP8, HNF1B, CREBBP, SLC4A1, KCNQ1, MIF, ZFX, HGD, CDKN2B, AP2S1, AIP, CLDN16, PHEX, SLC6A14, TBL2, GINS3, METTL27, DNAJC30, MOCS2, RFC2, SLC5A1,
PPP2R5C, MEN1, G6PC1, CDKN1B, SLC37A4, CDKN1C, EIF4H, IGF2, GCLC, SERPINA1, ANTXR1, SLC22A12, KCNQ1OT1, PAX2, ARMC5, HMOX1, SI, PRPS1, CHST14, CLDN2, GANAB, DNAJB11, SLC26A1, BSCL2, MOCS1,
ATP6V1B1, MOCOS, OPLAH, OXGR1, CA2, SLC2A9, EDNRA, CTH, SLC7A9, CEACAM6, PKD1, CACNA1D, CLCN5, BAZ1B, GCM2, PKD2, CLDN10, LRRC8C, MGME1, SLC3A1, ATP7B, SLC1A1, ACVR1, CLDN19, PAN2,
TGFB1
